ZNF780B (zinc finger protein 780B)
Homo sapiens, ChEA3 tissue library, heart

Content: genes co-expressed with the factor in samples of this tissue

Co-expressed genes (300):
ZSCAN30, ZNF546, N4BP2L2, ZNF680, TTC21B, ZBTB25, SPG11, LNPEP, MKLN1, CDKL5, ZNF615, ANKRD26, MYO9A, ZNF559, ZNF283, ZNF17, ZNF44, FILIP1, PLD1, VPS8, UBR3, INO80D, ZNF91, PEX1, NHLRC2,
TRPM7, SETDB2, ATE1, HERC1, ZFYVE16, MINDY2, ZDHHC15, DMD, VWA8, HYCC2, LONP2, ZNF333, TRMT9B, MPDZ, CLK4, ABCC9, SNX13, ZNF431, DENND1B, KAT6B, FRY, ZNF793, DPY19L2P1, FAM135A, ZNF562,
FNIP1, AFG1L, ANK2, ASH1L, ZNF41, DDX6, STK33, DPY19L2P2, NCOA2, AGTPBP1, UBN2, HECTD1, MYLK3, OPA1, ZNF33A, ZNF772, ZNF776, PPP1R9A, APPL1, TDRD3, PHLDB2, ARHGAP5, C6orf163, MORC3, CEP43,
LPP, SLC25A16, AKAP9, GTPBP10, MTO1, ATP8A1, ZYG11B, ABCA5, AGO4, AGO3, HEMK2, ZNF493, SOS2, DOP1A, RICTOR, CPEB3, CTD-2554C21.2, ATAD2B, SENP7, CRPPA, WDFY3, MFN1, BRD10, NKTR, ZNF527,
NR3C2, PHC3, MTR, POLK, ZFX, TMEM170B, KRIT1, PCM1, GARNL3, DPY19L2, ZC3H12C, SMARCA2, NFIA, ICA1L, MAP3K2, CUL5, ZNF141, ZNF37BP, TNRC6B, AKAP6, TRIM52, ZNF619, KRABD2, DIS3L, ZNF529,
RAPGEF2, ZNF233, BIRC6, TUT4, ITSN2, NAPG, ZNF181, UBR2, TMEM106B, GIGYF2, HEATR5B, LCLAT1, ATRX, TMEM67, CTNNA3, ZNF548, BDP1, DYRK1A, SPHKAP, STK3, PIK3R1, ZBTB44, NR2C2, STOX2, KLRD1,
KLF12, QTMAN, KLHL24, ZNF585B, CEP85L, SZT2, PRKAA2, SCAF11, CNKSR3, RALGPS1, KATNAL1, MLH3, EML1, GCFC2, UBR1, ALS2, CBR4, ZFP14, ZNF480, PAIP2B, SLK, GPR155, ERCC6L2, LYRM7, MTMR9,
ARMC2, ARFGEF2, FBXW7, CEP350, ZNF37A, PLCL2, DENND4C, RNF180, PPARGC1A, SCAND2P, NLRC3, AP5M1, ZNF248, ZFP3, CACNB2, MPV17L, XIAP, ZNF26, ORC2, LTN1, ZNF426, HIPK3, ANGEL2, SYNE2, MAP4K3,
MYCBP2, ACSS3, TRAPPC8, DLG2, MAP3K4, GK5, ZNF483, SPTBN1, ATF7IP, USP8, PUS7L, NDUFS1, ITGA9, ZNF790, ZMYM6, RIC8B, FGD4, ZBTB20, MEF2A, GPATCH2L, AKAP11, RORA, TFDP2, PPP2R3A, ZNF844,
CEP192, NPHP3, DDX60L, BLTP1, PPARGC1B, TUBE1, MRPL42, SFMBT1, KLF8, KIF1B, UBE3A, GAS2, DENND6A, DDX60, APC, TCEANC2, RNF19A, C9orf72, SFMBT2, ASXL2, SETX, USP45, CYB5R5, ARFGEF1, MDM4,
BRAF, CAPS2, MICU3, SOS1, ZNF594, ZNF429, DNAJC27, EPC1, EFCAB6, CCDC141, NEBL, APOL4, ADAM32, TBC1D4, DZIP3, PXMP4, DDHD2, ANO5, TMOD2, BKGD, RASAL2, ZNF445, ZNF224, C8orf44, FSD2,
DNAAF9, OGA, UBE4A, MTHFD2L, ZEB2, KIF21A, CCDC186, ARK2N, RP11-849F2.7, PSD3, PCNX1, RBL2, ZDHHC17, CH17-472G23.4, SMG1, REV3L, PIK3CA, GPHN, ZNF250, MITF, GSAP, CCNT2, SMG1P1, PCCA, VPS36
